# PADI3

Organism: Homo sapiens
Source: Enrichr library BioPlex 2017
Set type: proteins that physically interact with the named protein or belong to its complex
Resource: http://bioplex.hms.harvard.edu/

Genes (14):
- RAB11B (RAB11B, member RAS oncogene family)
- FBXL4 (F-box and leucine rich repeat protein 4)
- SGO2 (shugoshin 2)
- PML (PML nuclear body scaffold)
- PADI1 (peptidyl arginine deiminase 1)
- MRPL38 (mitochondrial ribosomal protein L38)
- OAZ3 (ornithine decarboxylase antizyme 3)
- PYHIN1 (pyrin and HIN domain family member 1)
- PADI4 (peptidyl arginine deiminase 4)
- NFKB1 (nuclear factor kappa B subunit 1)
- NFKB2 (nuclear factor kappa B subunit 2)
- KIF3A (kinesin family member 3A)
- IL31RA (interleukin 31 receptor A)
- SMARCD1 (SWI/SNF related BAF chromatin remodeling complex subunit D1)
